Organism: Rattus norvegicus
Source: Reactome, Enrichment Map gene sets
Note: members projected from human orthologs

Genes (10):
- Btrc (beta-transducin repeat containing E3 ubiquitin protein ligase)
- Cul1 (cullin 1)
- Gh1 (growth hormone 1)
- Ghr (growth hormone receptor)
- Jak2 (Janus kinase 2)
- Prl (prolactin)
- Prlr (prolactin receptor)
- Rbx1 (ring-box 1)
- Sh2b1 (SH2B adaptor protein 1)
- Skp1 (S-phase kinase-associated protein 1)

Pathway: Prolactin receptor signaling
Identifier: 10185827
